Organism: Homo sapiens
Source: DoRothEA, low-confidence levels D and E
Confidence scale: A (highest, curated) to E (lowest, predicted from motifs or co-expression)

Confidence D, positive mode of regulation (477):
ADCY3 DOCK9 SPAG9 LIMD1 TMEM154 NCF2 MAPKAP1 ALOX5AP SYNE2 ARID1A SOX2 ARHGAP24 GALNT10 PLPP3 SVIL PLCG2 MTDH MDM4 SNX10 NEDD4L CTD ODF1 PTPN3 SAMSN1 CPNE8
AC003092.2 LINC01585 LINC01307 FRYL KDM7A GPCPD1 MBNL2 RREB1 SYT1 ASAH1 ABCA13 CSTPP1 C12orf42 SLC2A5 PTPN2 ITPKB CD86 LINC01864 MCAT HPCAL1 KLHL3 NFIA PREX1 DOCK2 KCNK1
U3.13 TBL1XR1 PALM2AKAP2 RIN3 EFNA5 CDK6 CNTN5 ZNF385D LRRK1 CCSER1 DNM3 GRIP1 PIK3CB DUSP22 TNRC6B OSBPL10 RAD21 ZC3H12C SNX9 SWAP70 MARCHF1 TRIP12 CACNA1A ZNF365 ZDHHC18
RASA3 PLCXD3 SLC44A1 PRKCE BMPR1AP2 SLC16A7 RABGAP1L TEX9 DTNB PVT1 AKAP13 B4GALT6 CLIC5 ANKRD11 TRMT9B SPTBN1 UST B4GALT5 ABTB2 ARHGEF3 RAP1GAP2 NUMB VMP1 NEDD9 KALRN
CCNE1 SLC7A7 SNX30 TIAM1 PTK2 KMT2C CYTH1 DENND1A GOLGA5P1 P3H2 FOXN3 UBE2G1 OSBPL3 CCR6 FGGY NSMCE2 BFSP2 LRRFIP1 IQGAP2 VTI1B RAPGEF1 PURPL SEMA4D LINC01348 SCNN1B
MTCO3P2 RETREG3 LINC01358 INSR CADM1 SMAD7 LIMS1 ARHGAP25 LRCH1 LRP5 CTNND2 FAM107B MSI2 RAPGEF5 ZC3H12D ARHGEF10L COL19A1 ABLIM1 RICTOR MARCHF10 LINC00299 WNK1 THADA CYTH4 SLC37A3
FHIT GPR141 EPHA4 SUB1 ARID1B SPPL3 RPS6KC1 ATP9B MTSS1 LINC00598 SSBP2 LRRK2 TFEC RNF7 KIF1B AK5 TMEM14B SP140 POLR1A TTC39B GFOD1 KRT19P2 EBF1 SND1 FYN
APBB2 PLEK ANK2 RBPJ MCF2L2 ZBTB20 MIPEP KDM2A VPS37B UVRAG MEF2C EP400 ELF1 FOCAD INPP5D PRKCB DLG1 EFHC1 XYLT1 MRTFA PHC3 PARVB ADORA2A SORCS1 MIR548P
MTCL2 EPS8 PITPNM3 STIM2 RALGAPA2 SEMA4B MGLL JMJD1C SIK3 AL163953.3 SMARCA2 METTL8 CMTM7 DNAH6 TBC1D5 SEPTIN9 PDE4D LPIN1 AIM2 TRAK1 ADAP2 MDS2 MAST2 GMDS DAAM1
DNM2 CAMKK2 TMEM232 CEP128 AKAP19 SMAP2 MCTP2 PCNX1 RAD51B FFAR2 BANK1 CDH9 SEL1L3 BCL2L14 OXR1 IKZF1 CDH12 PPFIA1 AC022210.2 AC125238.3 TLE3 TMEM117 CPLANE1 SMG6 RHOH
PIP4K2A CD226 CHSY1 DYNC2H1 CFAP54 MAPK10 CPED1 DLG2 MTA3 PRUNE2 CDH18 VWA3B VAV3 NCK2 ALDH7A1P4 GRAMD4 MBD5 JAK1 DDX31 APBB1IP RPEP4 RPTOR ITGA1 MRPS27 GNB1
GRAMD2B ANKRD44 PTP4A2 GNGT2 PDE4B TMBIM6 FYB1 NFAT5 CEP43 NSUN7 RFX3 DNAJC8 CDC42SE2 SLC35D4 TESPA1 ATF3 NADK2 PDE1C UBAC2 TCF4 ARMH1 CCDC88C DDX10 SPAG1 FOXO1
STK10 RBM47 NIBAN1 ALDH1A2 HERC3 PTPN1 MROH8 VPS13D SNX25 BATF3 RUNX1 HVCN1 STK24 FTO DIPK1A TXNDC16 TRIM24 DTHD1 RPL21P123 RGS3 FLNB FBLN5 LAMB4 METAZOA_SRP.195 HDAC9
ARHGAP20 FAM78A FCHO1 CAMK2D NDST1 BRD10 PRAG1 STRBP DOCK10 PRKCH LINC01588 BACH1 ASAP1 MCU MIR4437 SPOCK1 AC009362.2 NRCAM CMKLR1 CCDC141 GATAD2A IL16 DEF8 SP100 MED6P1
RNU6-1 SRSF5 AP3B1 RNU7-1 RYR1 VPS26C DDHD1 TMEM132B SIPA1L1 ANKS1B CPNE4 MIDEAS KCNMB2 TPD52 RTTN CCDC162P LINC01627 GRAMD1B PLIN2 AUTS2 ADAMTS7P4 AC011816.1 CDYL TBC1D1 AC008697.1
EPG5 PACS1 NEK7 CCDC6 ARHGAP22 PRPF31 PTK2B FCRL5 TRIO BLK ICA1 EHMT1 KDM4C TLN2 HIVEP1 MIA3 NIN DENND2A TNFSF9 ARHGAP26 FCHSD2 NR3C2 PEAK1 RERE DST
SNORD56B CD28 SLIT1 AC012594.1 ELOA KIF21A HECW2 CIT ADD3 KBTBD8 SLC25A38P1 SUSD1 PIK3AP1 CCNY RNA5SP66 ANKRD33B LINC TTC39C LINC00887 SCAMP4 GRIA4 BIN1 CACNB4 USP6NL DAPP1
ST6GAL1 SEC14L1 SOX6 LINC00649 KCNN2 TIAM2 ARHGAP18 USP39 SPRED2 AFF1 VGLL4 ETV6 ZFAT AC012368.1 PRRC2B FOXP1 CHD9 TNFSF4 ETS1 LHFPL2 TNFRSF8 COLQ G3BP2 EEIG1 KCTD3
UTRN SPOP TBXAS1 ANKRD26P1 AC079305.11 TMEM131L SLC23A2 GPRIN3 HDAC4 ANKRD46 LINC00511 MIR4438 PLXNC1 TRAPPC9 PPFIBP2 NIPBL CAPZB FOXN2 CRTC3 IRAG2 LINC02104 BRIP1 ANK1 ZBTB38 EPHB1
HIVEP2 SLC9A9

Transcription factor: TERF2 (telomeric repeat binding factor 2)
